viable (part 2 of 7)
Drosophila melanogaster, FlyBase phenotype annotations (phenotypic class, or the anatomical structure affected)

A phenotype that is survival to mature adulthood, where mature is defined as after adult stage A3 (FBdv:00006012).

Identifier: FBcv:0000349
Parent terms: is a phenotypic class
Child terms with annotated genes: partially lethal - majority live (159)
Aspect: phenotypic class

Genes whose perturbation gives this phenotype, continued:
- Rab5: Rab5<EYFP> PMID:25942626
- CG30109: Triap2<f02403>
- CG6470: CG6470<f06090>
- TkR86C: TkR86C<MI05788-GFSTF.2> PMID:25824290; TkR86C<MI05788> PMID:25824290
- alpha-Spec: α-Spec<rg41> (dominant) PMID:29249285
- CG31463: CG31463<f08104>
- Wdr59: Wdr59<1> PMID:36577058
- row: row<c00387>; row<FLAG>
- kibra: kibra<Ubi-p63E.GFP,Tag:FLAG> PMID:33555257; kibra<ΔWW12.Ubi-p63E.GFP,Tag:FLAG> PMID:33555257; kibra<EY03746>
- CG13131: CG13131<f04310>
- Sema2a: Sema2a<EY08184>; Sema2a<MI05602> PMID:25824290; Sema2a<CA06989> PMID:17194782; 1 more
- MFS16: MFS16<EY13660>
- goe: goe<f02939>; goe<EY01697>
- Glg1: Glg1<CB04173> PMID:17194782; Glg1<e03593>
- Su(var)211: Su(var)211<211> PMID:19057646
- Hr39: Hr39<CB05039> PMID:17194782; Hr39<C105> PMID:21131955; Hr39<02>; 3 more
- Su(var)319: Su(var)319<1>
- PIG-O: PIG-O<EY07158>
- l(2)k01209: l(2)k01209<GTD74-159-2> PMID:11156992; l(2)k01209<EY03742>; l(2)k01209<GTD74-159-1> PMID:11156992
- Nlg1 (Neuroligin 1): Nlg1<Δ46> PMID:27838296; Nlg1<PL00132>
- onecut: onecut<e00113>
- SCCRO: SCCRO<J156> PMID:26792857; SCCRO<J34> PMID:26792857
- Dic61B: Dic61B<f07138>; Dic61B<c05439> PMID:22145020; Dic61B<f07138> (temperature conditional) PMID:22145020; 1 more
- CG6356: CG6356<MI02777-GFSTF.2> PMID:26102525
- lin-28: lin-28<1> PMID:30415010
- c625: c625<c625> PMID:11777172
- Klp10A: Klp10A<f03956>
- CG18609: mElo<KO> PMID:37647401
- Smvt: Smvt<e01332>
- Capr: Capr<EY03780>; Capr<EY07494>; Capr<EY06062>
- tkv: tkv<6> PMID:9521913; tkv<6> PMID:9006069; tkv<Ubi-p63E.Tag:HA> PMID:21671915; 4 more
- nAChRalpha1 (nicotinic Acetylcholine Receptor alpha1): nAChRα1<MI00099> PMID:25824290; nAChRα1<ΔDH> PMID:33548485; nAChRα1<EY09706>
- CG15765: CG15765<f02896>
- CG14286: CG14286<e00961>
- Hsp27: Hsp27<EP3583> PMID:18229455; Hsp27<EY01101>; Hsp27<-0.7> PMID:18229455
- Rgl: Rgl<EY02700>
- CG5445: CG5445<MI07099-GFSTF.0-X> PMID:25824290; CG5445<e00593>
- CG11927: CG11927<c04401>
- al: al<ice> PMID:9778507; al<f04261>
- asRNA:TS15: asRNA:TS15<KO> PMID:27516619
- op: op<1> (male)
- msb1l: msb1l<EY10753>
- RpS24: RpS24<f06717>
- Neto: Neto<f02335>
- CG7573: CG7573<c06954>
- Slob: Slob<PL00361>
- CG10311: CG10311<d06928>
- chb: chb<6> PMID:12538517; chb<EY10173>; chb<S068607> PMID:10747094; 1 more
- Nmdar1: Nmdar1<EP331> (recessive) PMID:15823532; Nmdar1<EP3511> (recessive) PMID:15823532; Nmdar1<MI11796-GFSTF.0> PMID:26102525
- Usp5: Usp5<EY23569> PMID:25806519
- Uro: Uro<f04888>
- CG10984 (uncharacterized protein): Ankrd11<f05402>
- mir-11: mir-11<Δ1> PMID:21856777; mir-11<KO.w-> PMID:22095284
- coil: coil<199> PMID:19158395; coil<203> PMID:19158395; coil<B220> PMID:19158395
- fzo: fzo<1> PMID:9230308; fzo<2> PMID:9230308
- Spn27A: Spn27A<e02539> PMID:19951294
- Lip1: Lip1<MI08626-GFSTF.0> PMID:26102525
- CG14229: CG14229<f07368>
- CG33298: CG33298<44-5> PMID:22234859
- neur: neur<MI01824> PMID:25824290; neur<BG02391> PMID:17028343
- mlt: mlt<e00818> PMID:23121292; mlt<EY02157>; mlt<G18151> PMID:23121292; 1 more
- CG3760: CG3760<EY06078>
- Sec23: Sec23<EY06757>
- Fa2h: Fa2h<e00486>; Fa2h<f01498>
- salm: salm<3rd-exon-dsRed> PMID:25324299; salm<1st-intron-TY1-V5> PMID:25324299; salm<1st-intron-FRT-TY1-FRT-V5> PMID:25324299; 1 more
- dbo: dbo<c04604>; dbo<Δ25.1> PMID:23487316
- E(rst)C329: E(rst)C329<C329> PMID:10978286
- Mkp: Mkp<EY08642>
- CG34376: CG34376<EY16092>
- spoon: spoon<exc57> PMID:21983075; spoon<exc58> PMID:21983075; spoon<P1> PMID:17690248; 1 more
- beat-Ia (beaten path Ia): beat-Ia<f06843>; beat-Ia<tric-1> PMID:9847240; beat-Ia<tric-1> PMID:9539434
- Vinc: Vinc<1> PMID:9280281
- tomb: tomb<GS12862> PMID:17360778
- CG46385: CG46385<EY09422>; CG46385<CB02106> PMID:17194782
- Fhos: Fhos<EY09842>
- brwl: brwl<KG00824> (recessive) PMID:29669801
- CR32511: CR32511<f06420>
- mir-955: mir-955<KO> PMID:25535920
- Yp2: Yp2<e03312>
- Nrx-IV: Nrx-IV<CA06597> PMID:17194782
- CG8036: Tkt<EY04835>; Tkt<c06882>
- Fbxl7 (F-box and leucine-rich repeat protein 7): Fbxl7<Q201X> PMID:25107277; Fbxl7<d08178>; Fbxl7<C616Y> PMID:25107277; 2 more
- c11.1 (c11.1): c11.1<EY13467>
- sol: sol<1> PMID:2499511
- eyg (eyegone): eyg<XS496> PMID:14702038; eyg<c05307>; eyg<37-1> PMID:12756177; 1 more
- DnaJ-H: DnaJ-H<CB02821> PMID:17194782
- mir-970: mir-970<KO> PMID:25535920
- CG11686: CG11686<LA00195>
- Nup35 (Nucleoporin 35kDa): Nup35<CB03922> PMID:17194782
- ast: ast<2> PMID:17247151; ast<3> PMID:17247151
- CG8379: CG8379<EY07705>
- kst: kst<01318>
- CG3918: CG3918<d02940>
- Tctp: Tctp<EY09182>; Tctp<CB03738> PMID:17194782
- tbr: tbr<1>
- pnt: pnt<EY03254>; pnt<1277> PMID:8892230; pnt<LA00739>; 2 more
- DIP-beta: DIP-β<f03677>
- Klp54D: Klp54D<3> (recessive) PMID:27932541
- EcR: EcR<MI05320> PMID:25824290; EcR<MI05320-GFSTF.1> PMID:25824290
- Su(rst)B188: Su(rst)B188<B188> PMID:10978286
- Mettl14 (Methyltransferase like 14): Mettl14<e00875>; Mettl14<SK1> PMID:28675155
- Ubx: Ubx<M2> (recessive) PMID:3917555; Ubx<bx-W>; Ubx<M3> (recessive) PMID:3917555; 9 more
- otk2: otk2<C26> PMID:30341100; otk2<C26> PMID:25010066
- CG11357: CG11357<EY12484>
- sho: sho<1>
- Fatp2: Fatp2<c01052>
- skarped-wing (skarped wing): skarped-wing<44k19>
- Trim9: Trim9<5> PMID:21338947; Trim9<46> PMID:21338947
- Ubc7 (Ubiquitin conjugating enzyme 7): Ubc7<EY07340>
- RhoGEF64C (Rho guanine nucleotide exchange factor at 64C): RhoGEF64C<PL00309>
- Rca1: Rca1<e02614>
- tyr1: tyr1<1> PMID:2116788
- EMC10: EMC10<f01564>; EMC10<MB09773> PMID:31263175
- eEFSec: eEFSec<KO24> PMID:14978508; eEFSec<KO46> PMID:14978508
- Mdh1 (Malate dehydrogenase 1): Mdh1<EY08761>; Mdh1<n1> PMID:6799288; Mdh1<n2> PMID:6799288
- CG7514: CG7514<c04924>
- CG5910: CG5910<c04241>
- E(faf)bE365: E(faf)bE365<bE365> PMID:9332974
- E(rst)D70: E(rst)D70<D70> PMID:10978286
- CG14818: CG14818<N3>; CG14818<N6>
- ird8: ird8<1> PMID:9510254
- Jabba: Jabba<zl01> PMID:23084995
- Uck: Uck<EY10942>
- InR: InR<V5.spGFP11> PMID:32175842; InR<262> PMID:15565107; InR<211> PMID:15565107; 2 more
- Tsp42Ee: Tsp42Ee<CC01420> PMID:17194782; Tsp42Ee<MI09912-GFSTF.0> PMID:26102525
- Acadvl: Acadvl<e02888>
- CG42271: CG42271<e02366>
- S(faf)86: S(faf)86<86> PMID:11102374
- FER: FER<Δex1> PMID:16831834
- CG30108: Triap1<EY07691>
- tsu: tsu<6> PMID:11691839; tsu<7> PMID:11691839
- air: air<1>
- alphaTub84B: αTub84B<7>; αTub84B<K40R.J> PMID:29122984; αTub84B<K40A> PMID:29122984; 8 more
- CG7992: CG7992<e04360>
- Cnx99A: Cnx99A<1> PMID:16423697; Cnx99A<MI04002-GFSTF.0> PMID:25824290; Cnx99A<MI04002> PMID:25824290; 1 more
- CG11570: CG11570<e01503>
- GIIIspla2: GIIIspla2<EY11349>
- mir-967: mir-967<KO> PMID:25535920
- CG17806: CG17806<EY05796>
- baz: baz<CC01941> PMID:17194782; baz<EY09846>
- Vti1b: Vti1b<EY10682>
- CG12096: CG12096<GG01131> PMID:16083904; CG12096<f05782>
- CG18547: CG18547<d05047>
- fsl: fsl<2> PMID:12654903; fsl<1> PMID:12654903
- CG13671: CG13671<PL00405>
- lncRNA:CR43304: lncRNA:CR43304<KO> PMID:27516619
- CG15012: CG15012<e01226>
- gw: gw<39C-33> PMID:15340080
- rfr: rfr<1> (male)
- Snx3: Snx3<EY05688>
- frac: frac<Δ1> PMID:21471368; frac<Δ2> PMID:21471368
- CG31156: CG31156<c00090>
- ms(1)16: ms(1)16<1>
- CG3842: CG3842<d01821>
- DIP2: DIP2<PL00364>
- E(faf)E254: E(faf)E254<E254> PMID:9332974
- DTD44.5: DTD44.5<44.5> PMID:11156991
- NKAIN: NKAIN<MI03727-GFSTF.2> PMID:26102525
- wdb: wdb<07>; wdb<S031807a> PMID:10875939; wdb<86> PMID:10875939
- Csp: Csp<U4> PMID:9799436; Csp<U3> PMID:9799436; Csp<K16>; 2 more
- Ypel: Ypel<T1-8> PMID:32461240; Ypel<T1-6> PMID:32461240
- Dyrk2: Dyrk2<f04169>; Dyrk2<1w17> PMID:24146926
- fipi: fipi<MI02796> PMID:25824290
- insv: insv<23B> PMID:21765394; insv<23I> PMID:21765394
- CG16854: CG16854<EY09123>
- His3.3A: His3.3A<UAS.hs.GFP> PMID:25666827
- Alp9: Alp9<f05027>
- Apc: Apc<Q8> PMID:11923210
- Ser12: Ser12<RT1> PMID:29051389
- CG32436 (uncharacterized protein): CG32436<CB02614> PMID:17194782; CG32436<CB04148> PMID:17194782; CG32436<EY11662>
- Glyat: Glyat<c02982> PMID:28701716
- lncRNA:CR45727: lncRNA:CR45727<KO> PMID:27516619
- lncRNA:CR43939: lncRNA:CR43939<KO> PMID:27516619
- E(rst)H186: E(rst)H186<H186> PMID:10978286
- Fit2: Fit2<EY08530>
- wst: wst<kn108> PMID:21670549
- RpS2: RpS2<P> PMID:26807849
- azot: azot<KO> PMID:25601460
- Atac2: Atac2<e03046>
- p115: p115<PL17> PMID:11744370
- CG15308: CG15308<f00264>
- mc (microchaetae): mc<2>
- Pal1: Pal1<ta-1>
- eEF1gamma: eEF1γ<A42> PMID:19841092; eEF1γ<A15> PMID:19841092
- CG5614: CG5614<f04664>
- I-2 (Inhibitor-2): I-2<GE26681> PMID:17290221; I-2<K9> PMID:17290221
- Atg8b: Atg8b<16> PMID:33249988; Atg8b<5-14> PMID:38701988
- Tbcb: Tbcb<e04210>
- mnb: mnb<EY14320>
- Esp: Esp<c06746>
- CG42540: CG42540<f01008>
- CG34195: CG34195<e00158>
- E(rst)C383: E(rst)C383<C383> PMID:10978286
- Su(rst)E290: Su(rst)E290<E290> PMID:10978286
- Plap: Plap<EY10786>; Plap<d09025>
- Appl: Appl<d> PMID:1389179
- 2D5: 2D5<2D5> PMID:12702686
- CG9205: CG9205<LA00982>
- RpL7A: RpL7A<e02336>
- CG44838: CG44838<EY15907>; CG44838<CB03247> PMID:17194782
- CG43980: CG43980<c04287>
- Rfx: Rfx<c02503>
- c601: c601<c601> PMID:11777172
- mRpL20: mRpL20<e01458>
- luna: luna<MI05859> PMID:25824290
- su(f): su(f)<23>; su(f)<333> (male) PMID:8722786; su(f)<24>; 1 more
- CkIIalpha-i3: CkIIα-i3<EY10192>
- lncRNA:CR44943: lncRNA:CR44943<KO> PMID:27516619
- Gli: Gli<AE2Δ4a>; Gli<J29>; Gli<rL82>; 6 more
- Pura: Pura<f01768>; Pura<c03487>
- beta4GalNAcTA: β4GalNAcTA<EP2551> PMID:15563714; β4GalNAcTA<4.1> PMID:15563714
- CG14292: CG14292<f04985>
- wfs1: wfs1<e03461>
- Coop: Coop<EY13293>
- Hipk: Hipk<EY11773>; Hipk<EY12599>; Hipk<CB03116> PMID:17194782
- mus215: mus215<ZII-2059> PMID:15166149
- yellow-e: yellow-e<c00645>
- PGRP-LC: PGRP-LC<unspecified> PMID:11560896; PGRP-LC<1> PMID:11872802; PGRP-LC<2> PMID:11872802
- ms(1)7: ms(1)7<1>
- mmy: mmy<EP2016> PMID:16793242
- exu: exu<EY11368>
- car: car<EY09656>; car<1> PMID:9644832
- Moe: Moe<NES> (male) PMID:33606336; Moe<BG01015> PMID:17028343
- Ent2: Ent2<P124> PMID:20371825; Ent2<3> PMID:20371825
- BG01803: BG01803<BG01803> PMID:17028343
- Mekk1: Mekk1<PL00439>; Mekk1<EY02276>; Mekk1<Ur36> PMID:11574474; 1 more
- Orc3: Orc3<P1> PMID:10402193
- achi: achi<EY03084>; achi<EP2107> PMID:12756170
- Scotched-eye: Scotched-eye<1> (female)
- dsx-c73A: dsx-c73A<j10E8exc4A> PMID:18351665
- CG31815: CG31815<EY05287>
- SCCRO3: SCCRO3<J155> PMID:26792857
- Mkrn1 (Makorin 1): Mkrn1<EY14602>
- NPFR: NPFR<c01896>
- ra: ra<1>
- Syngr: Syngr<1> PMID:23238721; Syngr<2> PMID:23238721
- 2L2366: 2L2366<2L2366> PMID:17603108
- CG5757: Dtymk<EY05142>
- Xxylt (Xyloside xylosyltransferase): Xxylt<Δcds> PMID:30169771; Xxylt<e03063>
- ana: ana<1> PMID:9240375; ana<8> PMID:9240375; ana<9> PMID:9240375
- Ubi-p5E: Ubi-p5E<null> PMID:22135190
- nAChRbeta3: nAChRβ3<ΔB4.2> PMID:33548485; nAChRβ3<2A-LG>
- Alg3 (ALG3, alpha-1,3- mannosyltransferase): Alg3<EY13000>
- flw: flw<1> PMID:15269282
- eEF1beta: eEF1β<EY05513>
- sma: sma<1>
- His4:CG31611 (histone H4): His4:CG31611<EY10561>
- dlg1: dlg1<S97-rev150> PMID:18171947; dlg1<sw> PMID:8830775; dlg1<MI06353> PMID:25824290; 3 more
- Etfb: Etfb<c06979>
- CG11674 (uncharacterized protein): CG11674<e04146>
- qin: qin<e03728>
- wb: wb<4>; wb<1> PMID:10189378; wb<3>
- ms(3)K81: ms(3)K81<1> PMID:7635287
- Tace: Tace<1> PMID:32715522
- MFS15: MFS15<EY06280>
- GlcAT-S: GlcAT-S<CA07168> PMID:17194782; GlcAT-S<EY01481>
- lncRNA:CR32660: lncRNA:CR32660<EY11345>
- Hsc70-3: Hsc70-3<EY11233>
- BG02510: BG02510<BG02510> PMID:17028343
- opa: opa<3xMyc> PMID:32347792
- Pkc53E: Pkc53E<EY14093> PMID:22132213
- Top1: Top1<CC01414> PMID:17194782; Top1<JS> PMID:17360915
- RpL23A: RpL23A<f02629>
- ppk11: ppk11<f02053>
- sinah: sinah<SH> PMID:17561381; sinah<1> PMID:17561381
- Cf2: Cf2<c04624> PMID:20520827; Cf2<KG05342> PMID:18448314; Cf2<KG08941> PMID:18448314; 4 more
- CG15890: CG15890<c05173>
- ACOX1: Acox1<EY10858>
- lncRNA:cherub: lncRNA:cherub<promDEL> PMID:29580384; lncRNA:cherub<DEL> PMID:29580384
- Crtc: Crtc<25-3> PMID:18460334
- CG4743: CG4743<A123V> PMID:33608280; CG4743<I172G> PMID:33608280; CG4743<f03065>
- Elys: Elys<d09486>; Elys<2> PMID:29773558; Elys<5> PMID:29773558
- Debcl: Debcl<EY05743>; Debcl<E26> PMID:17417787
- IKKbeta: IKKβ<EY02434>; IKKβ<unspecified> PMID:11560896
- CG5790: CG5790<f04763>
- tfc: tfc<e00088>
- OtopLa: OtopLa<1> PMID:34140480
- mus327: mus327<ZIII-5906> PMID:15166149
- SerT: SerT<MI02578> PMID:25824290; SerT<2xFLAG>
- Lk6: Lk6<25> PMID:15649360; Lk6<26> PMID:15649360; Lk6<EY14119>; 8 more
- Det: Det<e01527>
- rad201: rad201<ZII-0670> PMID:15166149; rad201<ZII-2512> PMID:15166149
- E2f2: E2f2<EY02995>; E2f2<329> PMID:11748144
- CG14879 (uncharacterized protein): CG14879<KG03250> PMID:19164766
- sti (sticky): sti<Z3-5829> PMID:18245345
- Slip1: Slip1<A>
- EndoA: EndoA<EP3502> PMID:11955450
- ko: ko<PL00081>
- l(2)SH0499: l(2)SH0499<SH0499> PMID:27317776
- egg: egg<3HA> PMID:17500594; egg<EGFP> PMID:30808658; egg<Halo> PMID:30808658
- ATPsynE: ATPsynE<c00226>
- mthl7: mthl7<SK3> PMID:29051389; mthl7<SK2> PMID:29051389
- Trap1: Trap1<D6> PMID:26631731; Trap1<4> PMID:23328674; Trap1<EY10238>; 1 more
- CG4622: CG4622<c02584>
- Su(var)309: Su(var)309<1>
- puc: puc<E69-A> PMID:15363413; puc<E69-G> PMID:15363413; puc<EY09772>; 3 more
- NetA: NetA<MI04563-GFSTF.1> PMID:25824290; NetA<MI04563> PMID:25824290
- CG4293: CG4293<f01393>
- otk: otk<8> PMID:11604138; otk<A1> PMID:30341100; otk<2> PMID:11604138; 1 more
- Mettl5: Mettl5<EY06431>; Mettl5<Δ2AA> PMID:32350990; Mettl5<fs> PMID:32350990; 2 more
- tyf: tyf<e00614>; tyf<EY14284>; tyf<EY12989>
- Ten-a: Ten-a<e03855>; Ten-a<MI04411-GFSTF.2> PMID:25824290; Ten-a<MI04411> PMID:25824290; 1 more
- Taf9 (TBP-associated factor 9): Taf9<1> PMID:10207100; Taf9<1> PMID:11438676
- CNT1: CNT1<FD> PMID:36105362
- smp: smp<1>
- Ntf-2r: Ntf-2r<EY05573>
- Serinc: Serinc<f01124>
- sprt (sprite): sprt<08>; sprt<e01563>
- Bro: Bro<c05542>
- CG42814: CG42814<f07185>
- mus317: mus317<ZIII-4494> PMID:15166149
- Usp10: Usp10<EY07544>
- Octalpha2R: Octα2R<f03483>
- Nin (Ninein): Nin<1> PMID:27053665
- ptc: ptc<tuf-1> PMID:11112325; ptc<tuf-1> PMID:2081453; ptc<tuf-1> PMID:8306973; 5 more
- RhoGAP92B: RhoGAP92B<EY16521>; RhoGAP92B<1> PMID:21041451; RhoGAP92B<2> PMID:21041451
- vib: vib<S045002c> PMID:16684816
- Nepl15 (Neprilysin-like 15): Nepl15<ko88> PMID:33483521; Nepl15<ko67> PMID:33483521
- homer: homer<CB02121> PMID:17194782; homer<R102> PMID:11784787
- CG10638: Ar2<e01020>; Ar2<f00334>
- XG47: XG47<XG47> PMID:12702686
- Nckx30C: Nckx30C<e00401>
- CASK: CASK<EY07081>; CASK<MI00969> PMID:25824290
- Mod(var)1515: Mod(var)1515<1515> PMID:11901117
- Jhbp12: Jhbp12<c05519>
- Pcl: Pcl<17>; Pcl<3> PMID:6813190; Pcl<4> PMID:6813190
- CG17839: CG17839<PL00504>
- mir-310: mir-310<L70> PMID:26222315
- Naglu: Naglu<EY12536>
- CG6688: CG6688<c00937>
- lncRNA:TS5: lncRNA:TS5<KO> PMID:27516619
- omm: omm<1>
- tho2: tho2<c02867>
- HnRNP-K: HnRNP-K<EY09813>; HnRNP-K<G13574> PMID:31292260; HnRNP-K<176> PMID:10523673
- nAChRalpha6: nAChRα6<KO> PMID:33548485; nAChRα6<EY13897>; nAChRα6<DAS2>; 2 more
- bkl: bkl<1>
- CG7990: CG7990<e02371>
- mir-965: mir-965<KO1> PMID:25535920; mir-965<KO2> PMID:26226636; mir-965<KO1> PMID:26226636
- GstE11: GstE11<EY08313>
- Muc91C: Muc91C<PL00161>
- CG43737: CG43737<f08019>
- slt: slt<1>
- CG5466: CG5466<LA00289>
- Fpps (Farnesyl pyrophosphate synthase): Fpps<CB04937> PMID:17194782
- rgt: rgt<1> (male)
- msl-1: msl-1<EY09390>; msl-1<Hsp83.PC> PMID:18451980; msl-1<N.hs.Tag:HA> (male) PMID:16199870; 1 more
- cry: cry<d10630>
- CG9775: CG9775<01>
- us: us<1>
- CG3529: CG3529<EY10222>
- jbug: jbug<EY12526b>
- dfa: dfa<1>
- up: up<1> PMID:17603127; up<1>; up<101> PMID:121656
- CG42335: CG42335<c00239>
- CG15731: CG15731<f05765>
- Nf1: Nf1<c00617>; Nf1<P2> PMID:9115204; Nf1<P1> PMID:9115203; 2 more
- ranshi: ranshi<e00091> PMID:20045686; ranshi<e00091>
- Spn42Da (Serpin 42Da): Spn42Da<d08261>
- cv-2: cv-2<KO1> PMID:18539121; cv-2<EP1103> PMID:10952893; cv-2<F1-42> PMID:18539121; 1 more
- CG7882: CG7882<f05479>
- BG02181: BG02181<BG02181> PMID:17028343
- CG4892: CG4892<f07738>
- corn: corn<04202> PMID:11707517
- Glo1: Glo1<KO> PMID:29551588
- ifm(2)RU7: ifm(2)RU7<1> PMID:10471711
- spartin: spartin<1> PMID:23439121
- Socs44A: Socs44A<f07030>
- CG10560: CG10560<f00512>
- PRAS40 (Proline-rich Akt substrate 40 kDa): PRAS40<KO> PMID:22264732; PRAS40<P17> PMID:32641295; PRAS40<EY10689>
- CG1888: CG1888<CB02075> PMID:17194782
- CG42260: CG42260<f00046>
- path: path<Δ> PMID:26735916; path<dg50> PMID:26735916; path<dg50> PMID:26063572; 1 more
- Eip74EF: Eip74EF<BG01805> PMID:22343898
- CG3632: CG3632<e04331>; CG3632<EY11966>
- Mvl: Mvl<EY09165>
- Snx6: Snx6<1> PMID:22041890
- x16: x16<CB03248> PMID:17194782; x16<EY09353>
- RpS7: RpS7<K2R> PMID:39127721
- CG5969: CG5969<PL00429>
- Su(var)333: Su(var)333<333> PMID:19057646
- Src64B: Src64B<Δ19>; Src64B<Δ19> PMID:9655810; Src64B<PI>; 9 more
- CG33169 (uncharacterized protein): CG33169<d08430>; CG33169<I6>
- CG13325: CG13325<f07727>
- CG10435: CG10435<f03495>
- aus: aus<EY06350>; aus<EY08987>
- NSD: NSD<ds46> PMID:30833342
- Fie: Fie<rQ14> PMID:12640618; Fie<rQ286.5Δ11> PMID:12640618; Fie<EY11914>; 5 more
- Map205: Map205<CC00109> PMID:17194782; Map205<15.6> PMID:1309812; Map205<Δ15> PMID:1425581
- CG42342 (uncharacterized protein): CG42342<c01692>
- Neb-cGP: Neb-cGP<f02352>
- CG33144 (uncharacterized protein): CG33144<EY10001>
- Miox: Miox<f01770>
- Pvf3: Pvf3<EY09531>; Pvf3<f04842> PMID:22722927
- Mod(var)1444 (Mod(var)1444): Mod(var)1444<1444> PMID:11901117
- ebd2: ebd2<EY11662>
- Cyp4s3: Cyp4s3<c01459>
- CG15118: CG15118<e03002>
- GMF: GMF<1> PMID:25308079
- Vps33B: Vps33B<5.20> PMID:27496733
- CG10343: CG10343<f03911>
- MESR4: MESR4<EP386> PMID:11063696
- E(rst)D187: E(rst)D187<D187> PMID:10978286
- Mod(var)E113: Mod(var)E113<E113> PMID:11901117
- fne: fne<KOZ40> PMID:22741816; fne<KOZ22> PMID:22741816; fne<KOZ13> PMID:22741816; 6 more
- CycB3: CycB3<EY08012>; CycB3<L6540> PMID:9851980; CycB3<2> PMID:9851980; 1 more
- CG42815: CG42815<LA00696>
- Rrp6: Rrp6<StrepII-3XFLAG>; Rrp6<StrepII-3XFLAG> PMID:40991927
- gl(2L)210-31: gl(2L)210-31<2L-210-31>
- GAPcenA: GAPcenA<f01044>
- Cnot4: Cnot4<LA00636>
- ird9: ird9<1> PMID:9510254; ird9<1> PMID:11560896
- CG5112: CG5112<EY01046>
- CG30020: BroN<f02147>
- CG14210 (uncharacterized protein): CG14210<f04478>
- CG4577 (uncharacterized protein): Spar<ΔExon1> PMID:38904987
- Vps13: Vps13<c03628> PMID:28107480; Vps13<EGFP> PMID:32994170
- lncRNA:CR43416: lncRNA:CR43416<KO> PMID:27516619
- Su(rst)B52: Su(rst)B52<B52> PMID:10978286
- Osbp: Osbp<1> PMID:20943709
- dimm: dimm<EY14636>
- DCTN1-p150: DCTN1-p150<RNAi.AP.UAS> PMID:16467387; DCTN1-p150<G38S> PMID:22542187; DCTN1-p150<l3> (heat sensitive) PMID:6816671
- en::ftz: en::ftz<EFEΔ34.hs> PMID:9566899; en::ftz<EFEΔ23.hs> PMID:9566899; en::ftz<EFEΔ3.hs> PMID:9566899; 3 more
- sc: sc<L3>; sc<260-23> PMID:17247082; sc<260-23>; 23 more
- E(rst)C532: E(rst)C532<C532> PMID:10978286
- Chi: Chi<EY05956>; Chi<E> PMID:11090617; Chi<E> PMID:16259974
- CG31278 (uncharacterized protein): CG31278<e03169>
- Asator: Asator<KG05051> PMID:19890914
- Zyx: Zyx<Δ41> PMID:25728696
- L: L<39b25>; L<K>; L<fee> PMID:19733656; 2 more
- Cda4: Cda4<e00591>
- Act5C: Act5C<PBss> PMID:15342518; Act5C<EY11969>
- Slbp: Slbp<EP3182> PMID:11157774; Slbp<Δ30> PMID:33408246; Slbp<EP1045> PMID:11157774
- CTCF: CTCF<EY15833> PMID:20673338; CTCF<GE24185> PMID:26715665; CTCF<EY15833>; 1 more
- TfIIA-L: TfIIA-L<e01040>
- gl(2R)243-17: gl(2R)243-17<2R-243-17>
- CG43783: CG43783<f04965> PMID:21900268
- CG4658: CG4658<f00098>
- siz: Iqsec<LA00033>
- Hsepi: Hsepi<d13> PMID:24133213; Hsepi<d12> PMID:24133213
- pHCl-2: pHCl-2<e00225>
- CG5191 (uncharacterized protein): CG5191<c00205>; CG5191<e01351>
- Ilp5: Ilp5<1> PMID:20195512
- CG1638: CG1638<c05632>
- lncRNA:CR43764: lncRNA:CR43764<KO> PMID:27516619
- ord: ord<10> PMID:9832524
- CG42329: CG42329<c05647>
- CG3548: CG3548<EY07758>
- nAChRbeta2: nAChRβ2<KO> PMID:33548485
- arx: arx<GS12962> PMID:23913922
- Spg7: Spg7<del> PMID:29467464; Spg7<f06350>; Spg7<e03358>
- CG6428: CG6428<e01722>
- E(rst)C14: E(rst)C14<C14> PMID:10978286
- Hsf: Hsf<4> PMID:9171358
- CG31211: CG31211<02>
- nSyb: nSyb<I4> PMID:9482790; nSyb<I18> PMID:9482790
- PolQ: PolQ<ZIII-3294> PMID:15166149; PolQ<ZIII-0629> PMID:15166149
- hfw: hfw<6> (male)
- CG3156: CG3156<f03674>
- Takl2: Takl2<d10454>
- alph: alph<XS-88> PMID:11063697; alph<S-331> PMID:16600208; alph<XS-88> PMID:16600208; 4 more
- Btk: Btk<ficExc1-16> PMID:22574122
- smg: smg<PL00423>; smg<e04096>
- Amph: Amph<6A2> PMID:11733051; Amph<2J6> PMID:11733051; Amph<3B1> PMID:11733051; 5 more
- ana3: ana3<SH0558> PMID:19948479; ana3<unspecified> PMID:36970983; ana3<f06590>
- rhi: rhi<EY09850>
- sov: sov<EY10575>
- acd(2)5N18: acd(2)5N18<5N18> PMID:9405700
- Idh3a: Idh3a<d06039>
- Bsg: Bsg<W16> PMID:15545659; Bsg<CA06978> PMID:17194782; Bsg<EY10523>
- tdd: tdd<1>
- CG4287: CG4287<EY07934>
- tow (target of wingless): tow<754> PMID:17409077; tow<fz> PMID:17409077; tow<LA00200>
- Phm: Phm<ll-2> PMID:26190146; Phm<ll-1> PMID:26190146; Phm<R2> PMID:9006979
- Su(rst)D207: Su(rst)D207<D207> PMID:10978286
- svr: svr<1> PMID:16556608; svr<1> PMID:8580497; svr<1> PMID:20386952; 5 more
- AnxB10: AnxB10<d03410>
- brk: brk<rescue> PMID:24086079; brk<Δ3R> PMID:24086079; brk<CM> PMID:24086079; 1 more
- Lam: Lam<A25> PMID:14617811; Lam<EY08333>; Lam<A25> PMID:32960740
- Cad86C: Cad86C<184A> PMID:18539010; Cad86C<71C> PMID:18539010; Cad86C<MI06507-GFSTF.2> PMID:26102525
- CG13895: CG13895<31>
- CG5149: CG5149<e03983>; CG5149<c00700>
- TrxT: TrxT<KO> (male) PMID:38750349
- CG9628: CG9628<e00334>
- CG15177: CG15177<f03800>
- Pi3K92E: Pi3K92E<2H1> PMID:21464442; Pi3K92E<5W3> PMID:21464442
- Taf8: Taf8<EY16767>
- His4r: His4r<Δ> PMID:30530664
- Wee1: Wee1<unspecified> PMID:12072468
- tbd: tbd<1>
- Ace (Acetylcholine esterase): Ace<MI07345-GFSTF.1> PMID:25824290; Ace<PL00568>
- RyR: RyR<16> PMID:21389082; RyR<GS21220> PMID:23254148; RyR<G4946V> PMID:28669775; 1 more
- MMS-6: MMS-6<MMS-6> PMID:11267835
- CG9592: CG9592<f03144>
- pros: pros<V35> PMID:11486507; pros<V6> PMID:11486507; pros<V63> PMID:11486507; 33 more
- CG3927: CG3927<f02055>
- mus208: mus208<B1> PMID:1474914
- Cpsf6: Cpsf6<CC00645> PMID:17194782
- RpL15 (Ribosomal protein L15): RpL15<8-1-Rev7> PMID:15687284; RpL15<PΔ8-Rev5> PMID:15687284; RpL15<7-1-Rev14> PMID:15687284; 7 more
- IntS6: IntS6<G0060>; IntS6<EY03358>
- CG43102: CG43102<PL00088>; CG43102<f06747>
- brv1 (brivido-1): brv1<L563STOP> PMID:21335241
- net: net<383> PMID:11404331; net<107> PMID:11404331
- Pdss2: Pdss2<EY12050>
- Seipin: Seipin<null> PMID:21533227
- CG14427: moat<d06860>
- Meltrin: Meltrin<MI09878-GFSTF.0> PMID:25824290
- puml: puml<1> PMID:31164391; puml<KG09852>
- pins: pins<Δ24> PMID:10753746; pins<Δ50> PMID:10753746
- PIP82: PIP82<1bpΔ> PMID:32579558
- Tip60: Tip60<e02395>
- Alp1: Alp1<MI07114-GFSTF.1> PMID:26102525
- CG15439: CG15439<EY01496>
- sdt: sdt<GFP3> PMID:28400441; sdt<Δ3> PMID:28400441; sdt<Δ3-GFP> PMID:28400441
- ppk23 (pickpocket 23): ppk23<c03836>
- elav: elav<+t13.5> PMID:9755203; elav<5-45fD> PMID:2558049; elav<19.tSa> PMID:9755203; 6 more
- su(sable): su(sable)<14> (reduced); su(sable)<23>; su(sable)<13>; 6 more
- flc: flc<W6> PMID:10581285; flc<I6> PMID:10581285; flc<D3> PMID:10581285; 8 more
- CG12869: CG12869<c06468>
- Pgant3: Pgant3<EY05266>
- Ugt302K1: Ugt302K1<e00862> PMID:17028348
- OdsH: OdsH<0> PMID:15232104
- Stam: Stam<e00677>
- Hmx (H6-like-homeobox): Hmx<MI02025-GFSTF.2> PMID:25824290
- Eph: Eph<x652> (recessive) PMID:16613832
- PGAP3: PGAP3<Δ4B3> PMID:23250212; PGAP3<Δ3F10> PMID:23250212
- Ste12DOR: Ste<R301.2>
- tant: tant<t7> PMID:11397012; tant<1> PMID:11397012; tant<2> PMID:11397012
- comt: comt<G4> PMID:11593041
- CG5342: CG5342<e00014>
- scramb1: scramb1<MI01181> PMID:25824290; scramb1<Δ38> PMID:16606691; scramb1<43> PMID:38878170; 2 more
- Raf: Raf<Su2> PMID:11014822; Raf<12> (heat sensitive) PMID:9159394
- Dented: Dented<1>
- Dnaaf6: Dnaaf6<null> PMID:35873488
- CG6765: CG6765<e00295>
- Ccdc85: Ccdc85<C1.1> PMID:30770806
- subdued: subdued<EY09647>
- Ir21a: Ir21a<c02720>
- Cbs: Cbs<EY04457>
- CG6340: CG6340<EY12474>
- acd(2)5M38: acd(2)5M38<5M38> PMID:9405700
- D: D<d02427>; D<rJ375> PMID:22648855; D<5> PMID:8951082; 8 more
- trb: trb<1> (male)
- peg (pegasus): peg<PL00486>
- CG9281: CG9281<EY11340>
- disco-r: disco-r<bae-1>
- CG14756: CG14756<f04886>
- Trpgamma: Trpγ<1> PMID:26028119; Trpγ<G4> PMID:26028119
- cmet (CENP-meta): cmet<EY00718>
- CG6962: CG6962<f05936>
- Dlc90F: Dlc90F<05090b> PMID:11405626; Dlc90F<EP3634> PMID:11405626; Dlc90F<05089> PMID:15090621; 3 more
- CG6023: CG6023<d04993>
- Mer: Mer<3> PMID:9647651; Mer<3> PMID:11171392; Mer<BG01543> PMID:17028343
- cl: cl<c00597>
- mir-282: mir-282<EP3560> PMID:23852386
- AgmNAT: AgmNAT<d06145>
- SMSr (Sphingomyelin synthase related): SMSr<PL00377>; SMSr<EY06091>
- Myo95E: Myo95E<1> PMID:25659376
- Mgat2: Mgat2<EY07798>
- l(3)S051309: l(3)S051309<S051309> PMID:9409831
- Eb1: Eb1<04>
- osp: osp<1>; osp<pb3>
- tu(3)be: tu(3)be<1>
- z: z<π1> PMID:16453631
- CycC (Cyclin C): CycC<GE22979> PMID:17290221
- wp: wp<D> (recessive)
- crc (cryptocephal): crc<EY12903>; crc<929> PMID:10924469; crc<MI02300> PMID:25824290
- CG17574: CG17574<EY14650>
- CG16985: CG16985<EY09149>
- eas: eas<EY01463>; eas<alaP> PMID:10623899; eas<CB02620> PMID:17194782
- MICU3: MICU3<27> PMID:31042479; MICU3<e00391>
- dpr15: dpr15<MI01408-GFSTF.1> PMID:25824290; dpr15<MI01408> PMID:25824290
- slw: slw<1>
- TrpRS: TrpRS<3559exc25> PMID:10233165; TrpRS<4410exc30> PMID:10233165
- nate: nate<1> PMID:9539434
- Whamy: Whamy<Δ109> PMID:26675239; Whamy<Δ65> PMID:26675239; Whamy<EY13506>
- CG31323: CG31323<f04673>
- Lip4: Lip4<f07089>
- mus314: mus314<ZIII-2504> PMID:15166149
- rau: rau<f04153>
- MAPk-Ak2: MAPk-Ak2<Δ1A> PMID:21829386; MAPk-Ak2<Δ12> PMID:21829386; MAPk-Ak2<Δ38> PMID:21829386; 2 more
- rb: rb<50j>; rb<66a>
- msc: msc<1>
- ab: ab<EY09709>
- acd(2)5N30: acd(2)5N30<5N30> PMID:9405700
- 3R-66-38: 3R-66-38<3R-66-38>
- Su(var)2-13: Su(var)2-13<01> PMID:2505058
- CG11396: CG11396<EY04893>; CG11396<EGFP> PMID:29273580
- ens: ens<f07121>
- Ing5: Ing5<EY13364>
- tim: tim<L2> PMID:11014814; tim<f01253>; tim<L1> PMID:11014814
- ssp3: ssp3<M1> PMID:32527956; ssp3<M2> PMID:32527956; ssp3<CR00740-TG4.0> PMID:32527956; 2 more
- CG30461: CG30461<c04444>
- GLaz: GLaz<Δ1> PMID:16581513; GLaz<Δ2> PMID:16581513; GLaz<MI02243> PMID:25824290
- CG1764 (uncharacterized protein): CG1764<f07996>
- acd(2)5E8: acd(2)5E8<5E8> PMID:9405700
- trin: trin<2> PMID:17507684; trin<3> PMID:17507684; trin<1> PMID:17507684
- shf: shf<ov>; shf<2>; shf<x33> PMID:15691766; 1 more
- Ythdf: Ythdf<0> PMID:38985523
- upd1: upd1<sisC-2> PMID:10879541; upd1<sisC-3> PMID:10879541; upd1<KI.HA> PMID:34651105; 4 more
- Vtld: Vtld<f00638>
- CG14767: CG14767<EY09017>
- cs: cs<53>
- Pex7: Pex7<MI14471> PMID:30389805
- Gclc: Gclc<EY04929>; Gclc<EY05904>
- NO66 (Nucleolar protein 66): NO66<KO> PMID:28701701
- CG7408: CG7408<d09134>
- eIF2D: eIF2D<f04182>
- CdGAPr: CdGAPr<KG10431>; CdGAPr<EY13451>
- spi: spi<SCP1> PMID:7833285; spi<EY14184>; spi<SCP2> PMID:7833285
- S2P: S2P<1> (conditional) PMID:19015545; S2P<KG08356> (conditional) PMID:19015545; S2P<EY11387>; 1 more
- CG42371: CG42371<W2>; CG42371<W1>
- On: On<1>
- Rel: Rel<EY08061>; Rel<E20> PMID:31080057; Rel<E20> PMID:11973616; 3 more
- dolly-2: dolly-2<Z4879> PMID:18405358
- qm: qm<f01604>; qm<EY08197>; qm<1> PMID:9611212; 3 more
- Pldn: Pldn<Δ1> PMID:28317021
- shrb: shrb<EY05194>
- lncRNA:CR43306 (long non-coding RNA:CR43306): lncRNA:CR43306<KO> PMID:27516619
- CG4586: CG4586<f01234>
- Pus7: Pus7<fs> PMID:30526862
- CG10669: CG10669<EY10583>
- rgr: rgr<CB02242> PMID:17194782; rgr<EU4350>
- Rbp9 (RNA-binding protein 9): Rbp9<P2398> PMID:10082516; Rbp9<P2690> PMID:26124284; Rbp9<P2690> PMID:10082516; 2 more
- Vha100-5 (Vacuolar H[+] ATPase 100kD subunit 5): Vha100-5<D5> PMID:32754202
- bk (buckled): bk<1> (male)
- cact: cact<MI07289> PMID:25824290; cact<MI07289-GFSTF.0> PMID:25824290; cact<7> PMID:7859742; 1 more
- mub: mub<CC01995> PMID:17194782
- CG7376: CG7376<e02832>
- CG12279: Tst1<e03416>
- rho-5: rho-5<KO1> PMID:21439629; rho-5<c01455>
- CG14693: CG14693<f03110>
- CG5928: CG5928<d07891>
- lncRNA:CR44278: lncRNA:CR44278<KO> PMID:27516619
- TrpA1: TrpA1<MI07645> PMID:25824290; TrpA1<MI07645-GFSTF.0> PMID:25824290
- Non3: Non3<310>; Non3<197>; Non3<259>
- Su(var)2-7: Su(var)2-7<01> PMID:2505058
- qf (quetas finas): qf<1>
- CG15020: CG15020<c01022>
- Syn2: Syn2<37> PMID:20632467
- grass: grass<Herrade> PMID:18724373
- Hdc (Histidine decarboxylase): Hdc<JK910> PMID:16822982
- Vap33: Vap33<47> PMID:12160747; Vap33<c00426>
- BG01672: BG01672<BG01672> PMID:17028343
- AGO2: AGO2<EY04479>; AGO2<2-16-4>; AGO2<2-5-14>; 6 more
- chic: chic<k13321>; chic<EY04675>
- Hr96: Hr96<1> PMID:16814731
- CG1647: CG1647<EY05613>; CG1647<EY05613> PMID:23894431
- Drip (drip): Drip<c05976>
- BobA: BobA<f03024>
- Attenuated: Attenuated<1>
- Rnb: Rnb<f05400>; Rnb<f04616>
- Best1: Best1<1-2> PMID:11747204; Best1<CB02354> PMID:17194782; Best1<3-9> PMID:11747204; 1 more
- sky: sky<GSGB94b1-1> PMID:18202369
- mei-86: mei-86<1> PMID:23173088
- CG2186: CG2186<EY07552>; CG2186<CB05020> PMID:17194782
- lncRNA:CR32661: lncRNA:CR32661<KO> PMID:27516619
- CG3987: CG3987<e03703>
- osi: osi<EU4801>
- CG15628: CG15628<c01024>
- Hph: Hph<f03923>; Hph<EY02317>
- osk: osk<ETo7> PMID:11454766
- S: S<K>
- brc: brc<1>
- Rab3-GEF: Rab3-GEF<EY14421>; Rab3-GEF<SC225> PMID:27022630; Rab3-GEF<EY06511>
- CG31121: CG31121<d06890>
- prage: prage<d10828>
- Roc1b (Regulator of cullins 1b): Roc1b<dc3> PMID:22359584; Roc1b<dc3> PMID:15331761; Roc1b<F28M> PMID:15331761
- nan: nan<dy5> PMID:12819662; nan<36a> PMID:12819662
- ZC3H3: ZC3H3<f01996>
- PolG1 (DNA polymerase gamma subunit 1): PolG1<Rescue> PMID:26554610
- CG13204 (uncharacterized protein): CG13204<EY11838>
- Bulli: Bulli<6-61> PMID:32499409; Bulli<1-26> PMID:32499409; Bulli<1-16> PMID:32499409; 3 more
- Mod(var)1447 (Mod(var)1447): Mod(var)1447<1447> PMID:11901117
- hfp: hfp<CA06961> PMID:17194782
- mir-2b-1: mir-2b-1<KO> PMID:25535920
- lncRNA:CRG: lncRNA:CRG<Δ1877> PMID:23074190
- CG15597: CG15597<e00223>
- eIF4E1: eIF4E1<CC00392> PMID:17194782
- CG14518 (uncharacterized protein): CG14518<c01206>
- hd: hd<1> (recessive) PMID:15854909; hd<1> PMID:28942426
